Set: TRPM7
Species: Homo sapiens
Database: Harmonizome dataset Pathway Commons Protein-Protein Interactions
Description: transient receptor potential cation channel, subfamily M, member 7. The protein encoded by this gene is both an ion channel and a serine/threonine protein kinase. The kinase activity is essential for the ion channel function, which serves to increase intracellular calcium levels and to help regulate magnesium ion homeostasis. Defects in this gene are a cause of amyotrophic lateral sclerosis-parkinsonism/dementia complex of Guam. Alternative splicing of this gene results in multiple transcript variants. [provided by RefSeq, Jul 2014] (NCBI Entrez Gene Database, 54822)
Link: http://www.ncbi.nlm.nih.gov/gene/54822
Set type: interacting protein
Association: protein-protein associations from low-throughput or high-throughput protein-protein interaction data
Measurement: association by data aggregation

Genes (113):
ACTA2 ACTG2 ACTN2 ACTN3 AKAP9 ANXA1 CALD1 CALM1 CAMK2A CAMK2B CAMK2D CAMK2G CNGA1 CNGB1 CPLX1 DES DLG4 DMD EEF2 EEF2K GRIN1 GRIN2A GRIN2B GRIN2C GRIN2D
H3-4 ITGA1 ITGB5 LMOD1 MBP MYBPC1 MYBPC2 MYBPC3 MYH10 MYH11 MYH14 MYH3 MYH6 MYH8 MYH9 MYL1 MYL12B MYL2 MYL3 MYL4 MYL6 MYL6B MYL9 NEB NEFL
NFATC1 NFATC2 NFATC3 NRF1 PLA2G4A PLCB1 PLCB2 PLCB3 PLCG1 PPFIA1 PPFIA2 PPFIA3 PPFIA4 PPP3CA PPP3CB PPP3R1 PRKCA PRKCB PRKCD PRKCZ PXN PYGB PYGL PYGM RAB3A
RASGRF1 RASGRF2 RASGRP1 RASGRP2 RASGRP4 RHO RIMS1 SLC17A7 SNAP25 SORBS1 SORBS3 STX1A STXBP1 SYT1 SYT5 TCAP TLN1 TMOD1 TNNC1 TNNC2 TNNI1 TNNI2 TNNI3 TNNT1 TNNT2
TNNT3 TPM1 TPM2 TPM3 TPM4 TRPM6 TSPOAP1 TTN UBC UNC13B VAMP2 VCL VIM
